Organism: Homo sapiens
Source: Harmonizome dataset JASPAR Predicted Human Transcription Factor Targets 2025
Set type: transcription factor
Association: target gene-transcription factor associations predicted using known transcription factor binding site motifs
Measurement: association by computational motif search

Genes (2500):
NME8, SLC39A13-AS1, H4C15, RNFT2, ASPHD2, POTEB3, TSPYL2, SPRING1, PPAN-P2RY11, DPM1, VAMP7, MOCS3, TXN2, SLCO2B1, VTA1, H3C7, ABCB9, TYRO3, ISY1-RAB43, ADAM29, CT45A8, MINDY3, BOLA2B, MOCOS, FAM110A,
POC1B-GALNT4, NOD2, UBE2L5, CCNI, CNRIP1, SIGLEC15, SOWAHC, SEPTIN10, ZFP3, CD2BP2, NMBR, URB1, E2F4, ARPC3, R3HCC1L, PRKD2, EMG1, AZIN2, LINC02762, SPPL2A, FCRL1, STK4, SLC43A1, METTL25B, TTR,
CHCHD2, SMOX, NHSL1, CHEK2, ZDHHC7, ARPC4-TTLL3, ATP2B4, FSTL1, OSBPL6, POTEC, MDGA2, B4GALT5, FKBP1A, SPATA6, KCNK15, LGALS12, STEAP4, POLM, MTMR9, NOP16, LHFPL3, CMBL, GRIK5, SUN2, DNAL4,
ZFP36L2, ZNF668, OR10H5, FTHL17, ZNF384, AKAP17A, DACH2, PIGF, AURKAIP1, EIF4ENIF1, OXLD1, CCDC137, MORN1, HSF5, TPGS1, SLC25A32, PHB2, FKBP2, MRPS34, FLII, NR4A2, S100A13, ZNF557, MBD3L3, SEMA6D,
KCNMB3, GZF1, UBXN1, SMIM44, H3C13, PRKCA, RAB5A, CLCN2, YTHDF3, NCF4, SPDYE8, PPP1R35, NOL10, R3HDM4, RANBP3, TLNRD1, ISG20L2, ZNF227, PEX12, FREM3, NXT2, SMIM26, FUT6, CNBD2, ANKRD44,
HADHA, DCAF12, SPNS1, NLRP3, NTAN1, CCNYL1, ADAT1, ESPL1, HMGN2, ASMT, PPIC, PTBP3, MED12, RIC8A, TSPY10, GEMIN4, HMGCL, PRR14, CPEB4, PCDH12, PHLDB3, ANAPC13, DIAPH1, MRPS18C, MPLKIP,
PMEPA1, YWHAZ, TMF1, SMG7, SEC14L3, FA2H, SUGT1, MMP12, PEDS1, XPNPEP2, STK39, TPR, ZNF101, AKAIN1, UBL4A, FAAP100, ADCY8, TMBIM4, LILRA6, RMP64, HLA-F, TIAL1, LENEP, FRMD1, SYP,
TOB2, LILRA2, KCTD15, SPATA17, OR9Q2, GGCT, SGK3, PDE8B, CD99, TMEM121B, XKR6, TFPI, CSF2RA, HAS3, CDC27, ALKBH1, SLIRP, SULT1C4, NKAPL, ZNF692, POTEB, TRIM10, KCNV1, CNPPD1, PCDHA4,
CT45A7, TMEM126B, EML3, APH1A, KCTD17, LINC02893, ZNF646, FAM32A, XRCC4, ZNHIT1, UGGT1, DLL1, SND1, MAGOHB, ABI2, SOCS4, ATP5PD, DCTN5, PALB2, MAGEB6, OSGEPL1, VPS72, TNPO3, TTF1, POLR1B,
PRKAB1, CYB5R4, PPP1R12C, GPATCH2L, DDX27, USF1, KLHL18, EFHB, MAPRE2, SLC9A8, ZNF514, LDLR, TAF1A, MINDY4, OR10AD1, SLFN12, ADAMTS7, TOR1AIP2, AFTPH, NCBP2, NCBP2AS2, DHFR2, PROC, PUS7L, MED27,
RNF126, TBP, COQ4, DDX56, WDR1, ST6GAL2, HARBI1, GPC5, HOMER2, RAMAC, EAF1, MRPL20, PIGO, XKR5, SFT2D1, ZNF790, NOTCH4, TOMM6, FOXH1, PPP1R16A, ENO3, SF3A2, SRPK3, METAP1, DERL3,
AVL9, CA13, YDJC, MARCHF11, FDX2, ERAP1, RSL24D1, EIF2B2, PAM16, ODAD1, ZNF483, SEC31A, LAMTOR4, THAP7, UBE2Z, TMEM11, MSANTD2, SMARCD2, TMED9, YJU2, CLN3, CSTF2, RPL13A, ITGB1BP1, CBFB,
RTP3, TIMM29, VDAC2, HOXC12, ZNF641, ELOF1, CPT2, RAB5C, NUP98, PGAP2, DDX49, SLC30A5, NUBP2, ZDHHC13, DCUN1D5, IVNS1ABP, ARFRP1, IPPK, CCNO, ZEB1, DTNBP1, DCAF4L2, RABGGTA, MRPL13, LMTK3,
CTU1, DLEC1, ACOT8, PHLDA2, ATP13A4, LPL, TADA3, BCCIP, ZNF334, SEMA4A, METTL14, SCO2, TMEM258, FEN1, FADS2, ZNF136, NPY2R, KLHL34, SLC1A4, DNAAF2, LOXL3, CNOT2, BCL11A, F8A3, NUDT19,
CCDC97, ZNF528, ACTR6, SLC16A9, KRTAP8-1, PCSK5, UFSP2, CFAP96, NAA60, CHCHD7, RNF144B, ZNF48, AP1G2, NPSR1, NPEPPS, MPHOSPH9, C2CD2L, XKR7, HLA-DOA, SMUG1, GIN1, RNASEH2C, IVL, UBTD1, SLC35F5,
FBXO32, PIGU, MAGEL2, ZNF341, PGAP1, BET1L, SMIM8, ADRB1, NANOGP8, SDF2, EPX, CNOT6, ESRP2, SLC6A4, BLM, MAGEF1, PURB, RBL1, EIF3G, MFSD6L, CTCFL, LBHD1, GNAT2, TACR2, VPS18,
NR3C2, NEMP1, CYREN, H2BW1, IDH3B, HNRNPH2, LUC7L2, DCLRE1B, PTRH1, EOLA2, NCOA1, HACD4, MBTD1, PCYT1A, TP53RK, SLCO1B1, ELAC2, TRANK1, GPR63, BAG4, LSM1, BTG1, TAF11L7, KIF20B, SNRPD3,
GUCD1, GMPPB, LSM14B, AAMP, CCM2, CNOT4, SOWAHB, KCNA3, ARMC3, EEF1A2, FMR1NB, NDUFA2, TIMM17A, SNAPC5, HEMK1, TENT5A, NOP53, MKX, PFN2, UTP18, GLRA3, HNF1A, NAT8, TRIP10, SKIDA1,
PRKAG2, ZKSCAN5, ADAMTS3, PSME2, JAKMIP1, SRF, SLC49A3, NMI, NEFM, ACAP2, ISL2, DCPS, POTEI, ICAM3, TMEM164, PIK3CB, PRG2, TMEM61, RNF139, SLC7A6, LGALS7B, STIMATE, STIMATE-MUSTN1, PDPR, SIRT5,
DBNDD2, DHCR24, MAX, B3GAT3, DNM1L, PRAME, ATP9B, SMPD1, TPPP2, AMMECR1L, TAS1R2, NECTIN4, POTEG, KRTAP19-7, NAXE, CDH15, TMEM116, TDRD10, SHE, COG4, DDHD1, FBF1, TSHZ3, BBLN, PAX2,
NUDT4, MEST, ARHGEF1, SETD1B, PCDH10, KLK10, ERG, TMEM220, RRAGC, TMEM221, CCL14, HIGD2A, CD1C, CC2D1B, KRTCAP2, PTPRA, FBRS, SLC4A8, CLCNKA, MAGED4, SCNN1G, CAMTA1, USP37, CARMIL1, DCD,
SLC30A3, KRTAP10-2, CHD3, ZNF395, DENR, TMEM167A, EPN1, PCED1A, EMC4, DDOST, DMAP1, ANKRD17, TMEM222, UMAD1, FBXO38, GTPBP4, PIGG, ZNF721, CHERP, FANCI, MED14, ADPRS, PPIL3, COX10, EIF2A,
PLPP6, VPS16, TRMT112, PRDX5, ENDOV, DMTF1, EMC7, PGBD4, BMS1, PIK3C3, GOLGA3, NGDN, MTMR14, GRPEL2, VIPAS39, ABHD17A, PARK7, VPS4B, ARL16, SLC25A21, TPD52L2, TATDN1, HEXA, TOPBP1, ALKBH3,
FAM120C, MORF4L2, ARHGAP42, TAF1L, GSKIP, DGKA, ZNF593OS, LRRC75A, ZNF79, DEPDC4, ZNF2, UHRF2, OR2M7, TMEM69, GPBP1L1, NPAS3, EZR, NOL6, AQP3, ZBED8L, RPS19BP1, MIEF2, SIPA1L3, NSUN3, FBXL5,
KLRG1, TEX12, CATSPERG, OCEL1, OPA3, EXOC8, NME1-NME2, RAB32, KIF9, PEA15, CARD16, PRSS27, SVEP1, ULK4, PDAP1, TAF1C, PRR3, GCC2, CDC25B, CENPB, SETX, VPS25, ZFTRAF1, SATB1, PGGT1B,
RPRD1A, STARD3, PLEKHA3, COA6, SCO1, APMAP, FBXO3, SPAG8, FCMR, FZR1, PDPK1, GRIN2B, MAP3K13, ZNF37A, GCHFR, B3GNT8, FAM114A2, MFAP3, OGFOD1, STRN, FRS3, PEF1, MRPL18, TCP1, ANXA4,
LMBR1, TRUB2, ANGPTL6, TDRD6, SERPINB1, MRPL40, MOGAT2, NCK2, NOP58, KDM4D, CWC15, CUL4B, CLTC, CCNL1, ELOVL6, B3GALT6, UQCC4, CAB39, TRMT2A, HSPB8, SLC31A1, PUDP, XRN1, OLFM2, NEXN,
ZNF808, MYCBP, LRRC37A3, PLD4, TM9SF3, APRT, SPATA2, GCA, FANCD2, TCOF1, IL17RD, EML4, PSMC6, RASA3, LIG4, NTF3, ZCCHC2, AMOT, PEX2, LAG3, RUSC2, NQO1, DSCAML1, TRAPPC2, OFD1,
N4BP2, TMX3, CCDC102B, SLC26A11, ANKRD37, LUC7L, RBIS, TEX22, NUDT21, ARMC9, SPATC1, ZNF212, SLX4IP, SEMA3B, TEX13C, DPY19L3, EYA3, KCND3, IFNA13, MIMS1, RNMT, FAM163A, IST1, CPLX3, ZCCHC9,
RTL8A, PTER, RNF121, TMEM131, ALOX12, UBAC1, CEP95, SLC48A1, ZNF414, MAN2C1, ZC3H18, CASP12, INTS6, SMIM33, MYO9B, HAUS8, CLTRN, CARD19, CPSF3, CNPY3, SH3BGRL3, BBIP1, CHORDC1, ACTA2, GDNF,
MRGPRX3, MESP2, SPRR4, STK36, RNF25, DHX38, GAL3ST1, UTP3, RPL27A, TRIM66, ZNF518A, PAFAH1B2, TP53BP1, P2RY8, CALHM3, PHF23, HCK, CXXC1, SKAP1, CCDC13, WDHD1, NUP62, PRAM1, ARIH2, TMED3,
TTC23, CORIN, GTF3C2, OLIG2, EIF4EBP1, IL17RA, NDEL1, UBE3B, ZNF284, ARMCX4, PCNX3, SH3BGRL, CLMP, AIRE, DTX3, ZFP41, GTF3C5, SUPT20HL2, KCNAB3, SMIM12, RNF113A, MKRN2, WDR82, DMXL2, LIAS,
RPL9, LIPT2-AS1, VRTN, ABCD4, ACSL4, SOX30, SASH1, AGAP3, KIF14, TCEANC, KCTD12, CDK11A, POLR1A, PYCR2, MIPEP, CTSZ, POLR2D, EXO5, SLC38A1, IMPA1, KDELR2, ZNF3, GCGR, PCDHB11, TAOK2,
MVP, TENT5C, SYCN, CTSO, GEMIN6, SRSF7, ELP4, IMMP1L, ZSWIM3, PRR20G, DAXX, ZHX1, ZNF550, PPP1R2C, SLC25A41, CDK5, TJP3, TPT1, TOMM34, CNTN5, CFAP73, SENP5, AIF1, ZNF140, SKI,
POM121C, KCNB2, SIRPB1, VTI1A, ATP6V1H, QSER1, DZANK1, AVPR1A, PPFIBP2, NLRP2B, EFCAB6, GEMIN8, PTH2R, GPHRA, EPN3, HPS5, WFDC1, ETNK2, SRRM2, PKM, TMC8, RAB12, BCL11B, BCL2L14, PAK4,
COPS3, GPRIN1, LRG1, KRTAP10-3, BOD1, PTPN4, SUPT4H1, PTPN12, CYB561A3, SLC35G5, LIAT1, TMEM238L, SUMO2, OR10Q1, HAPSTR1, PIWIL2, ETF1, BCKDK, MBD6, DMWD, HSP90B1, ING3, COA5, HNMT, ICAM1,
EPS8L2, CZIB, KRTAP26-1, OR10S1, ASH1L, URM1, PTK2B, HELQ, OR2AG2, ASF1B, PHF21B, COPE, MOGAT3, ERLEC1, TMUB2, CNIH3, RAB3GAP2, XRN2, PHKA2, SV2C, HCFC1R1, CD72, PSMD7, SIRPD, BIN3,
MARVELD1, DHDDS, RWDD3, PXDN, DNAJB12, LEPROT, CLIC1, PIGV, HTR1B, P2RY1, GJB4, TONSL, INTS4, SPATA1, ZFYVE28, SF3B4, RNF141, CHCHD5, OR10G2, HIPK1, ENC1, SLX1A, SLX1B, RNFT1-DT, RAB6A,
SPMAP1, SUSD1, VPS37B, CPHXL, TACO1, LCE3C, TEX13A, ANP32A, ZNF688, RBCK1, USP39, PPIP5K2, NDUFV2, CPNE1, HLA-DRB5, CTDNEP1, KLF18, DUSP28, SLC35F6, CENPA, ZNF547, NCOR2, PPP4R4, MIGA2, DAGLA,
ZFAND4, TTLL13, SLC38A3, RAB38, CSNK2A2, WDR55, KIF26A, LRRC1, MRGPRG, MLKL, HTRA4, HMG20B, LSR, KRTAP4-5, WDR74, TCTN3, CCT2, CLPX, MAPKAPK5, HROB, PDGFRL, MCM5, GTF2F1, VWA7, ZFYVE27,
PDHX, ARF4, SBNO2, BNC2, IRF7, PACC1, LRP10, CLEC1B, DIDO1, ERAP2, PAX1, CEP152, SBDS, SNF8, SMC1A, SCFD2, GHSR, RBM17, CIMAP1D, NDUFA9, AKAP3, FBXL15, ACTR2, DPM3, ROGDI,
ZSCAN12, DCAF5, APPBP2, AGER, GLE1, PCDH8, KIF23, CENPVL1, MFNG, UBOX5, F8, UBB, HMX2, ZCWPW1, TCEAL1, MYH11, OR7A17, CPEB3, IFNGR2, PPP1R15B, PPARG, PLK4, SIGLEC1, WBP1L, DCDC2,
FBXL17, MRPL54, MAGEB2, UTP23, BHLHA9, NOP9, SAMD5, AP1G1, PAQR9, SYNGAP1, TRIM11, PRP4K, CAMKMT, TRMT10A, SELENON, KLHL35, ZNF324B, PHIP, OR56A5, VASN, RABL3, SMYD4, ZCCHC3, DUSP12, STX1A,
POLG2, USP3, OR5W2, POLR2G, CDCA8, AIRIM, PDSS1, VCPIP1, TCEAL6, GSTM4, PNMA5, RYR2, TAAR5, AKAP8, RINL, SERPINE1, TIMM10, NR3C1, KPNA4, GALNT10, ARV1, CA4, CTSG, DYNLT2B, PRR27,
TTC29, IMMT, CCDC88C, CFP, TMEM165, TAS1R1, KRT85, ALPK1, RPL38, SV2A, MRPS22, IL17F, ETFA, LZTR1, ARHGEF35, H1-6, FBXO4, CSPP1, TMEM182, SLC67A2, ATAD3A, POMC, CLIP2, HOOK2, CRIP3,
POU4F3, KCNH8, MRPL44, NAPSA, SPTBN1, SNRNP35, OR52W1, ZNF319, ASTN1, GLUL, STRADA, LIN37, NUB1, CAPNS2, PLD3, EIF4A1, PDS5A, TRUB1, UVSSA, KCNMB1, NKAP, PLEKHH3, NFXL1, GPATCH4, MROH6,
PRMT2, ZNF772, RRP7A, ULK1, CYB5R5, NETO2, PSEN1, DOCK10, ITPK1, FGF3, EDEM1, SLC16A13, TOGARAM1, SUPT6H, CCN2, NAA30, PRICKLE1, EXOC1L, AGRP, TMEM259, SHANK3, LEO1, CT45A10, TUBG2, TSPAN31,
CHAD, DOCK2, SLC6A1, CNTRL, TESK1, ANAPC16, AKR7L, MANEA, ELOVL4, BSG, SMR3A, REXO2, ZFP91, EIF4G2, DCHS2, PRAMEF4, DNAJC5, NFYA, CTDP1, ULBP3, DUSP2, SYT12, POP5, BRWD3, MAGEC1,
MS4A12, NUDC, GPATCH3, ZNF496, SYN1, OTUD1, SALL3, CHMP1A, SPATA33, CHMP1B, HPDL, ZNF723, MTERF4, SUCLG2, TRIB1, SHCBP1, SF3B3, UCP3, F2R, LIN7A, PSD3, ZNF761, HOXB7, MISP3, DCAF6,
PRR29, MIF4GD, PIP4K2A, TGDS, RAB28, SLC34A1, USB1, PDCD2, COL13A1, GOSR2, MTG1, MSRB2, DEFB4A, SLC30A2, NUP54, PRPSAP2, CYP4F22, DOK5, EN1, RCN1, CCDC163, ATP5MG, ALG6, THADA, YES1,
RBX1, MDFI, GSTA3, KCNJ8, GTF2H5, SERAC1, PABIR2, CASP8AP2, IRAK3, MAPDA, PDE7B, FMC1-LUC7L2, YIPF3, SLC22A3, BEX4, CD207, RNF175, C8B, ADORA1, PF4, METTL17, CALHM1, PSMB1, TMPRSS3, RSPRY1,
TSTD1, RIPK2, TPBGL, RNF217, DNAAF1, OR56A1, BEGAIN, F9, SECISBP2L, TANK, DET1, CD276, IFT46, ATP6V1B1, GATD3, PDZD2, UPK3B, TARP, CYSLTR2, PYGO2, ZNF436, WSB2, KCND1, RPE, UBR5,
OLFML1, WFIKKN2, KLLN, MLDHR, POLR2C, SPMIP5, ZNF501, RASSF3, SP9, HAS2, SERPINI1, PDCD10, CST9L, TLR1, TLR6, RBMY1D, RAI14, C1QC, RPL8, PNOC, VGF, CCM2L, ANTXR1, RBP5, PAPSS1,
MYO7A, SINHCAF, ZNF148, ZNF419, ST6GALNAC4, DRD5, S1PR3, AKAP12, SOCS6, TRIM55, HAPLN4, OLR1, TRNT1, RRP8, ILK, GPR108, STAMBP, WWC1, IL36RN, ZDHHC6, MYH14, FZD4, TRIM26, MYL10, EIPR1,
SIX5, PDE4D, PSMB7, LOX, METTL6, USP38, TLR2, ROPN1L, LRP12, TRABD2A, CLCF1, ATRNL1, TNFRSF10B, CACNB4, LRRN1, GNB3, PRDM13, PTAFR, ADAP2, TEFM, PLEKHG4, RFWD3, TFAP4, MAMSTR, FBXO11,
GOLPH3L, PBXIP1, ERC2, PYM1, RPS9, ZBTB3, OR8U3, CYP19A1, ZNF541, TRIM29, POLK, NPTN, NCAPG, LIN9, SHOX2, RNF135, LRRC4B, SP8, PSMA8, SEMA6C, CCDC25, HLA-DQB2, KRTAP10-1, DPEP2, NECTIN1,
TEX9, MIOX, SLC9A5, RNF32, TJAP1, BTG2, DPPA2, UCMA, TBL1Y, IL12RB2, CALCR, TRABD, GYPE, PRKAG3, EYA2, NAA38, MPP2, BAIAP2L1, TRAF7, ERVK3-1, YWHAB, BOD1L1, WDR90, MORC3, PARS2,
ZNF45, NICN1, PPP4C, DPP9, CDCA5, ZFPL1, TTC1, ERBB2, PMPCA, ENTR1, MDH2, SUPT5H, RPS16, UBE2N, GTF2A2, RTF2, CFAP298, CFAP298-TCP10L, FAM91A1, TMEM230, ERMARD, DYNLT2, PSMD13, SIRT3, APPL2,
POLI, CCZ1B, TMEM214, ANKRD42, ATG2B, SPOPL, ROMO1, ZNF778, EXOC5, REXO1, TIGD1, EIF4E2, NDUFB9, ASS1, ZNF177, SCD5, EVI2B, TRAIP, POLR2K, NAA10, ARHGAP4, WDR89, ALG10B, UPF2, FBXO28,
GABRB2, ZNF112, FBXO22, RFNG, CRYGB, YARS2, PM20D1, GSR, RB1, PADI2, GDAP2, RIPPLY3, EDC4, HPCA, PIK3R4, MRPL53, GALE, WDR24, MCMBP, SEC23IP, MEIS2, TMEM186, ADGRE3, CSAD, ZNF740,
EIF1AD, DHX8, NSUN5, PQBP1, PTGR3, CD22, TRAPPC10, STAC, FAM120AOS, COG2, GFM1, GAPVD1, MARK4, RCC1L, CMC1, EXOSC4, CTDSPL2, RPS6, CYB561, MED18, PDGFD, ICE2, AP3S1, ATG12, MARK1,
POMP, RIOK3, SLC25A24, ZGRF1, SART3, HCCS, YME1L1, TAF7, AP1B1, PADI3, SPINK5, UBXN2B, RRP36, SF3B5, RBL2, PDS5B, IKBKB, HSPBP1, TRMT6, HELB, AP2A2, SLC35B2, VMA22, TRIM71, PPEF1,
ZCCHC7, MKRN3, PRPF3, FUCA2, PEX26, UNC45A, PSG4, SLC22A16, DYNC1I2, ZNF837, B9D1, RAD23A, INPP5F, CC2D1A, BRME1, LRRK1, NUDT1, MRM2, ARL4A, NDFIP2, CEP55, THAP11, GATAD1, TIMM23, DEPDC1B,
COPS7A, ADNP, SACK1C, TIMM10B, ARFIP2, SEC14L1, BLACAT1, CFAP53, NBPF12, MOGS, ATMIN, ST20-MTHFS, RNPS1, NIBAN3, ZNF232, NALF2, SF3A3, SUDS3, RIMBP3B, PEBP4, KLHL36, NPRL2, OGFOD2, CKS1B, ANKMY2,
AKT1S1, STK10, PREX1, RGCC, IQANK1, LSG1, NIF3L1, MDM2, POLDIP3, RHOG, UNC13D, TBK1, CD68, IPMK, TPD52L3, ITGB5, SNX7, LEMD2, SAP30BP, VAV1, TDRKH, BSCL2, TMEM161B, SLC27A6, LRRC20,
PLSCR2, SLTM, BLOC1S4, DYNC2I2, NTHL1, RBM33, NUDT18, SCYL2, ADORA3, LLPH, TAMM41, SPRED2, TMEM177, CNOT10, ZMYND11, ZNF780A, ING1, PTRH2, RETREG3, LRFN5, SHOC1, TBCCD1, FOXL2NB, FOXL2, PLA2R1,
UQCRQ, PPIL2, CCDC71, ZFP36, VPS52, RPS18, TIMCC, ODAD3, LRRC10, ZZEF1, CA8, GID4, ATPAF2, KRT8, KTI12, DYNLL1, TRAPPC4, RPS25, RHEX, TAF11L13, TRPT1, SPATA6L, H2BC12, WDR81, RARRES1,
SNX13, NACC2, EPS8L3, TP53, FBXO44, PDE12, GABRA6, NMT1, TUSC1, ATXN2, CCDC88B, G3BP1, SORCS1, CES2, CIAO2B, INAFM1, CHTOP, SHC1, PPRC1, NELFB, GCNA, PDIA4, DHRS4, SEC24A, TMA16,
DDX55, UGT1A7, REXO4, TM2D2, PLEKHG7, TMPRSS4, GARNL3, DHPS, TBC1D5, TES, ZCRB1, ATP6V0D1, MASTL, PELI1, NME3, PINLYP, NUDT12, CENPT, SRSF2, TASP1, NCBP1, ACLY, ODAD4, GTF3A, TXNL4B,
CHID1, CENATAC, ENOX2, DEPDC5, C4BPA, MAJIN, CDSN, NXT1, EDRF1, RGS5, NOC3L, PDCD11, ATP5MK, DCP2, MARCHF6, ALDH1L2, RNF19A, KIF3B, PLBD2, FXYD3, RFPL3, ZBTB47, ZBTB49, ATP2B1, ITGA2B,
PI4KA, HDAC3, RELL2, DXO, DRAM2, TUSC2, OR4X2, MON2, AGTRAP, ZDHHC23, MRPL16, MAP9, ZNF581, ZNF580, SLC37A3, AP2A1, TERF2, ITGA4, KRT7, MED6, PLEKHD1, MRPL23, CSF2RB, MANBA, TMEM185B,
CDK11B, FKBP15, NNAT, DUSP14, DR1, TCEA1, POLL, PLAT, STARD3NL, KCNG4, ARHGEF3, NKAIN4, SLC25A34, CSE1L, NKX6-1, SMG5, TBC1D2B, SH2D7, TACR3, ZNF16, KMO, MRPS9, RGPD6, ZNF57, NUS1,
OR10W1, CEP104, SMC5, ARRDC2, THAP9, RNF111, RPS13, DCLRE1C, PXDC1, SMIM7, PTS, STK40, JMJD4, TBC1D13, SYTL2, BTBD8, MANEAL, LRRIQ3, FPGT, FPGT-TNNI3K, GAS2L1, OR7G2, PRMT6, MINDY4B, MDM4,
NUDT2, SYK, TUG1, MORC2, TMEM128, LYPLA2, TIRAP, NRCAM, RLF, SCN7A, COX20, RBM28, TEPSIN, CDIN1, MRPL48, STXBP2, SLC12A2, UROS, ZNF616, PSG6, PXMP2, POLE, ADGRE1, GRWD1, ANAPC15,
DNAJC28, CFAP61, ZNF316, OPHN1, HIRIP3, PPP1R14C, KCNA10, ZNF185, GOLIM4, HERC4, UBL7, CTRB2, CENPVL3, ADO, ZMPSTE24, PRDM14, OPRM1, RABGAP1, GTPBP8, PTPRH, CACNG8, PCDHGC3, HSPA8, DTD1, TBC1D9,
RRAGD, CD109, TRAPPC6B, MAP3K11, FMO4, FIBCD1, DEK, EXTL2, SLC30A7, CD40LG, GPR174, THEM6, ADIPOR1, KCNJ12, ZNF460, KCNIP2, TRIM61, PLIN3, DSPP, RBMS2, ZBTB35, SH3KBP1, HGD, ABHD6, TRIM72,
PDCD6IP, KCTD6, ABITRAM, FEM1C, FAM221B, COG1, ZDBF2, NAGPA, SENP3, LIPC, ADD1, NUSAP1, PPM1G, SLITRK4, CLDN9, TRMU, SMARCA4, AK2, DOCK5, FBXW2, VAMP1, VAV2, TMEM243, PLEKHM1, MYBL1,
ANP32B, DCTD, GALNT5, IFT70B, CCL23, TMEM160, TMEM107, VPS33B, TPTE2, PSTPIP1, TERT, FNBP1, SPDYE11, SPDYE12, ERCC6, IFT43, BGN, KCNJ6, CDH2, ZKSCAN2, LAMTOR1, SESN2, FAM237A, MYORG, CCNQ,
PTPRE, KIF2C, FCHSD1, ITPRIP, FASTKD3, RFC4, SPRY4, ZNF467, RMDN2, GAMT, RIC1, LENG1, IDNK, SH3BP5L, PRR23B, PRR5-ARHGAP8, NUDT6, ZNF880, UBA52, DCAF12L1, NR0B2, SERTAD2, PNPLA5, STK38, YTHDF1,
TASOR, RALGAPB, HSCB, SYNJ1, SLC29A1, MNMIP1, TMEM91, COQ10B, WT1, ZNF345, EGLN3, CIART, KHNYN, ZIC1, PRAG1, AHCYL1, INO80C, ATP5F1E, GCLC, CLEC4D, NDST2, MMP2, SNRPG, GTPBP2, MAD2L1BP,
HLA-DOB, RTL3, VAX1, PJA2, ZFAND5, TRIM43B, CCDC83, SUGP2, PRKDC, MCM4, LDOC1, CCDC122, DHRS1, ZNG1B, ATP1A3, TRAPPC14, KXD1, ARL5A, RNASE7, ASPM, ZDHHC4, FANCE, DHODH, MRM1, MAP3K3,
RUMY4, TYW3, ASPHD1, EIF6, PPIH, ZNF548, SFSWAP, PARG, POLRMT, OR1S2, SIRT6, ANKRD24, PLAG1, USP4, FCSK, COX14, ACCSL, CELA1, IGFLR1, OR51I1, MOSPD1, ZNF221, ACVR1, UPP2, TOR3A,
GADL1, TUBA8, PURA, ACSS2, KIRREL2, RAB5IF, CBX8, CDC50A, PUS1, ZNF597, SPEM3, ZC3HAV1L, RPL6, PPIB, ANKRD30BL, NOL4L, COX6B2, WRNIP1, ZNF407, NUP50, SPAM1, CPO, LTO1, TMEM233, FANCL,
DLG1, TUBGCP5, ZNF77, OAZ2, CORO1B, PTGER2, GAS2, FANCF, RSBN1L, BPY2C, PAK1IP1, QRICH2, DCUN1D2, MAP2K4, SSTR5, TMEM217, TMEM217B, CDK16, BARHL2, CEPT1, DBT, SLC25A38, NPIPA8, GRK4, SCGB1A1,
NAPG, NEK10, PDCD7, TRIM35, LSM5, TCF3, FHIP1A, ZC3H4, ALPL, TCP11L2, UPB1, SUGCT, UBR7, TEX10, CT83, PDP2, KCNC4, PLAU, STK24, XKR9, LACTB2, PTPN14, NPNT, TSG101, OR5AU1,
ADAMTSL5, HOXA10, HOXA10-HOXA9, DCAF1, GOLT1B, RECQL, PTPRR, CIAO3, LYN, PAX6, LTB4R, CIDEB, HEXIM1, ZNF596, LINS1, PRR36, ZC3H12B, ZC4H2, IGF2BP2, PDZD8, NRGN, DUXB, USP28, SAMD12, TFIP11,
OAF, ZSCAN25, NKX2-2, F8A1, F8A2, APOBR, MYPOP, ACTL6B, PPP4R3B, ZNF598, NPW, PWWP2B, NDRG4, AMBRA1, EIF2S2, FUCA1, AIDA, CXCL10, PBRM1, OR5P2, ZNF12, PPHLN1, YAF2, IRAK1, CIDEA,
ALKBH8, SNRPD2, SNRPE, PLA1A, IL4I1, CILP, PORCN, CDK15, OR6P1, APCDD1, KCNIP4, AMFR, ALOX5AP, CETN3, MED7, AMBP, SLC13A2, LRRC49, FUT5, MRPL3, HLA-DRB1, MED26, KCNK6, MRPL30, PIP4K2B,
ACKR4, PSMC3IP, ATF6B, RGSL1, SIN3B, KCNH2, LELP1, ABHD15, TFCP2L1, ENTREP1, TMEM80, MIDN, OR51A7, CCN4, PIK3AP1, CTNNBL1, DCC, JPH4, CPEB1, CTNNAL1, CADPS, COMMD3-BMI1, REC114, NLRP13, H6PD,
RXFP3, DDTL, KBTBD11, FOXD4L3, ARL3, SFXN2, LENG9, GPC2, PRCC, RASD1, P4HA2, SLC37A1, CSNK1G2, CTBP1, KRTAP11-1, POLR3F, HJV, COA4, RPN1, KLHL9, FBLL1, TSPAN3, CABYR, IGLON5, TARS1,
SNX3, ACOX1, TEN1, FXR1, HHIPL1, CIMIP4, HELLS, PHF7, ATP5PF, RTL8B, HPS6, EIF3D, THBD, UBQLN2, RFX3, DYNLRB2, NDUFB11, SHISA6, TXNDC11, ASXL2, SOX4, RSRC2, KNTC1, VWA1, CDC123,
H2BC13, COMMD9, SHB, RFK, HEG1, SIGLEC9, ADCY5, GALNTL6, SMTNL1, PRR35, ZNF224, HS3ST4, NUMA1, RENBP, METTL1, BRD9, TRIP13, NIBAN2, MRPL24, STARD9, NLGN1, SPATA31G1, OXTR, COQ8A, FAM199X,
RUFY4, ZNF600, OR2AJ1, PARP1, GFRAL, TMEM147, CES1, DPYSL3, CSRP1, ABLIM3, OBI1, MRPS5, CCDC30, PLD5, SUPT7L, MMS19, VCF2, RPL39, PICALM, RBAK-RBAKDN, PDYN, OR52A1, SACK1A, CCNG1, FAM180A,
H2BC1, SLC20A2, USP40, MTHFD2, P3H1, PSME3, ATP2A2, PRKX, ZNF579, ARL10, C2CD5, UCK1, H2AC11, CHST3, ANXA11, ACSS1, DHH, TTC4, STIM1, AMN1, NCEH1, ZNF629, CENPH, ZNF83, SYNM,
DUSP18, AMELY, BPGM, GXYLT2, BUD31, PRR33, BUB1B, TTC16, GPR78, RHPN1, DACT3, SRMS, ITPRID1, DHRS11, ODR4, RGS7, DNALI1, TUBB3, ANKRD36B, MTARC1, TBX1, YTHDC2, KIAA2013, VCAM1, DIAPH2,
BICDL1, REV1, MRPL9, MAPK1, PREPL, LYSMD3, JDP2, DDI2, ADGRG2, TMEM74B, RFX6, TRIM62, NAA11, TACSTD2, LILRB2, FAF1, NAPRT, ZSCAN10, ADAT2, MFAP1, PPY, YAP1, ALG8, COX6B1, MB21D2,
RPL22, TRPM7, CLCN6, MTHFR, AP1S2, PRRC2C, CEP15, SRD5A1, NSUN2, EPHB1, ZFP28, TMT1B, LTC4S, MAGEA6, LMAN1, DEFB123, SPATA13, RPL32, TAF11L6, TAF11L3, TAF11L4, EXOG, TSLIG1, RBBP4, GAK,
SPAG4, SH3BP5, CALCB, ZNF181, CEP164, HOXD13, CCDC24, ZNF830, SYNE4, PGPEP1, LRRC32, WDR75, KPNA3, RXRB, OR11G2, ARHGEF40, NIPAL1, CAMK1, RPL7, CCDC92B, RPS4Y1, TMEM129, CHPF2, LAPTM4B, FSCN2,
OXER1, TBX20, SLC43A3, SERPINH1, RANBP9, RCL1, FAH, PZP, FAM20B, EPB41L4A, E2F7, AEBP1, SLC24A1, INTS14, ADAM7, MAP1S, YIPF6, PARPBP, NUP37, BEND5, NDUFA1, SIAH2, APBB1, CALR3, HCAR3,
UCHL5, TM2D1, GALR2, ABHD8, MAPK8IP3, LENG8, CDYL, MSL3, PFKM, DDB2, CXCR2, DSCC1, RFX5, RAB18, GSDMA, NUMB, MALT1, FAM90A26, GFY, CCT8, SCN4A, KRT84, STK16, GLB1L, ZNF551

Gene list: ETV6
ets variant 6. This gene encodes an ETS family transcription factor. The product of this gene contains two functional domains: a N-terminal pointed (PNT) domain that is involved in protein-protein interactions with itself and other proteins, and a C-terminal DNA-binding domain. Gene knockout studies in mice suggest that it is required for hematopoiesis and maintenance of the developing vascular network. This gene is known to be involved in a large number of chromosomal rearrangements associated with leukemia and congenital fibrosarcoma. [provided by RefSeq, Sep 2008] (NCBI Entrez Gene Database, 2120)
Link: https://ncbi.nlm.nih.gov/gene/2120
